Factor: ets-4 (Transcription factor ets-4)
Species: Caenorhabditis elegans
Database: GTRD 18.06
Method: at least one ChIP-seq meta-cluster of the factor in the promoter, -1000 to +100 bp from the transcription start site

Bound genes (235):
21ur-13444 21ur-6245 21ur-8401 adm-4 adr-1 ahsa-1 akap-17A anr-58 ari-1.4 atad-3 B0035.3 B0511.17 bag-1 bir-1 bop-1 C01B10.9 C01G10.10 C01G10.7 C01G10.9 C06A1.9 C07H6.2 C09E7.7 C13G3.6 C13G3.8 C14F11.14
C26B2.7 C27C12.1 C27C12.4 C45G9.11 C45G9.2 C47E8.4 C49A9.10 C50B6.3 C53B4.3 C54C6.9 calu-2 cav-2 cdc-48.1 ced-5 cest-5.1 cfim-2 chaf-2 cnk-1 coa-3 col-71 copz-1 cox-6B cpsf-1 cyc-2.1 cyn-10
cyn-4 czw-1 D1046.11 D1046.6 D1046.t1 dhhc-4 dhs-1 dnj-28 dnj-29 dpm-3 duo-3 E02H1.1 ears-2 eel-1 egg-5 eif-3.E eif-3.I ekl-4 exoc-7 exos-9 F01D4.5 F08B6.1 F10E9.11 F10E9.4 F10E9.5
F10E9.7 F13A7.14 F20D12.12 F25H9.7 F26G1.1 F28D1.13 F32D8.13 F32E10.10 F35D11.4 F44E2.8 F44E2.9 F44E5.4 F44E5.5 F44E7.17 F44E7.4 F52D10.12 F52D10.7 F54C9.12 F54C9.14 F56G4.6 F59C6.15 F59C6.18 F59C6.19 fib-1 fld-1
ftt-2 fubl-2 glel-1 hcp-6 hpr-9 hsp-90 iff-2 intk-1 ippk-1 K01G5.10 K07D4.2 K11H12.12 K11H12.13 K11H12.8 K12H4.5 let-630 lig-4 lin-45 linc-153 lron-10 lrpr-1 M01F1.9 mdt-8 mex-1 micu-3
mir-354 mir-52 mog-4 mppb-1 mrpl-18 mrps-28 mrps-35 mrt-2 mtcu-2 mut-15 mys-1 nasp-2 ndua-2 nduc-2 npp-13 npp-6 nrde-2 nsf-1 nspc-17 pfd-4 pfd-5 phka-1 pifk-1A pinn-1 plrg-1
pole-1 ppcd-1 pph-4.1 pptr-2 R12C12.8 R12E2.18 rab-7 rae-1 rom-4 rpl-15 rpl-18A rpl-3 rpl-37A rps-20 rps-23 rps-28 rtcb-1 sas-4 sco-1 sec-61.B sec-61.G set-2 ska-1 sls-2.4 sluh-7
smu-2 spcs-3 spd-1 spd-5 sup-35 supr-1 sws-1 T03F7.14 T03F7.8 T06C12.16 T07F10.3 T13C5.6 T14B4.3 T28F4.1 tag-124 tasp-1 thoc-5 thum-1 trap-3 ttll-4 tufm-2 ufd-3 uncp-18 VC5.2 W02H5.11
W02H5.17 W02H5.2 W03C9.5 W03C9.9 W03H9.2 W04C9.4 W08E12.7 wbp-4 Y106G6H.16 Y17G7B.25 Y17G9B.5 Y34D9A.3 Y37A1B.330 Y37A1B.332 Y37A1B.336 Y37A1B.337 Y38F2AR.16 Y38H8A.10 Y39B6A.43 Y41D4B.4 Y43F8C.22 Y46E12BL.2 Y48A6C.4 Y49F6B.2 Y49F6B.8
Y54E10A.10 Y62F5A.12 Y71G12B.30 Y71H2AM.20 Y73B6BL.29 Y75B8A.31 ZC21.10 zipt-9 ZK994.7 ZK994.t2
